GO term: fructosamine catabolic process
Species: Rattus norvegicus
Database: Gene Ontology annotations
Description: The chemical reactions and pathways resulting in the breakdown of fructosamine, a fructose molecule containing an amino group in place of a hydroxyl group.
Identifier: GO:0030392
Synonyms: fructosamine breakdown; fructosamine catabolism; fructosamine degradation
Parent terms: is a fructosamine metabolic process; is a amino sugar catabolic process
Aspect: biological process
Evidence codes: ISO sequence orthology; ISS sequence or structural similarity

Genes annotated directly (1):
- Aldh1a1 (aldehyde dehydrogenase 1 family, member A1): involved in, ISS; ISO
